PD231750
Homo sapiens, Probes & Drugs

Targets (6):
- PF3D7_1443900: biochemical pActivity 5.49
- DDIT3 (DNA damage inducible transcript 3): biochemical pActivity 5.29
- FFP: biochemical pActivity 4.4
- KDM4E (lysine demethylase 4E): biochemical pActivity 4.45
- HSP90AA1 (heat shock protein 90 alpha family class A member 1): biochemical pActivity 5.37
- HTT (huntingtin): biochemical pActivity 4.8
